Organism: Homo sapiens
Source: Human Phenotype Ontology gene annotations

Genes with this phenotype in their diseases (42):
- DMP1 (dentin matrix acidic phosphoprotein 1): Autosomal recessive hypophosphatemic rickets (ORPHA:289176, frequent)
- SLC13A1 (solute carrier family 13 member 1): hyposulfatemia with skeletal dysplasia (OMIM:621654, 1/1)
- CLTCL1 (clathrin heavy chain like 1): Congenital insensitivity to pain with severe intellectual disability (ORPHA:453510, occasional)
- COL2A1 (collagen type II alpha 1 chain): Spondylometaphyseal dysplasia, 'corner fracture' type (ORPHA:93315, occasional); Kniest dysplasia (OMIM:156550, 1/1)
- MEG3 (maternally expressed 3): Kagami-Ogata syndrome due to paternal uniparental disomy of chromosome 14 (ORPHA:96334, occasional)
- RMRP (RNA component of mitochondrial RNA processing endoribonuclease): Cartilage-hair hypoplasia (ORPHA:175, very frequent)
- SOX9 (SRY-box transcription factor 9): Campomelic dysplasia (ORPHA:140, very frequent); campomelic dysplasia (OMIM:114290, 1/5)
- RTL1 (retrotransposon Gag like 1): Kagami-Ogata syndrome due to paternal uniparental disomy of chromosome 14 (ORPHA:96334, occasional)
- PDGFRB (platelet derived growth factor receptor beta): acroosteolysis-keloid-like lesions-premature aging syndrome (OMIM:601812, 1/4)
- DLK1 (delta like non-canonical Notch ligand 1): Kagami-Ogata syndrome due to paternal uniparental disomy of chromosome 14 (ORPHA:96334, occasional)
- FIBP (FGF1 intracellular binding protein): Tall stature-intellectual disability-renal anomalies syndrome (ORPHA:500095, occasional)
- SMOC1 (SPARC related modular calcium binding 1): microphthalmia with limb anomalies (OMIM:206920, 2/4); Microphthalmia with limb anomalies (ORPHA:1106, frequent)
- P3H1 (prolyl 3-hydroxylase 1): osteogenesis imperfecta type 8 (OMIM:610915)
- LIFR (LIF receptor subunit alpha): Stüve-Wiedemann syndrome 1 (OMIM:601559)
- PCNT (pericentrin): microcephalic osteodysplastic primordial dwarfism type II (OMIM:210720)
- CHST3 (carbohydrate sulfotransferase 3): spondyloepiphyseal dysplasia with congenital joint dislocations (OMIM:143095)
- CLCN5 (Cl-/H+ antiporter 5): X-linked recessive hypophosphatemic rickets (OMIM:300554); Dent disease type 1 (OMIM:300009)
- PHEX (phosphate regulating endopeptidase X-linked): X-linked dominant hypophosphatemic rickets (OMIM:307800, 1/1)
- CYP2R1 (cytochrome P450 family 2 subfamily R member 1): Hypocalcemic vitamin D-dependent rickets (ORPHA:289157, very frequent); vitamin D hydroxylation-deficient rickets, type 1B (OMIM:600081)
- FN1 (fibronectin 1): Spondylometaphyseal dysplasia, 'corner fracture' type (ORPHA:93315, occasional)
- MMP13 (matrix metallopeptidase 13): spondyloepimetaphyseal dysplasia, Missouri type (OMIM:602111); Spondyloepimetaphyseal dysplasia, Missouri type (ORPHA:93356, frequent)
- SLC34A3 (solute carrier family 34 member 3): hereditary hypophosphatemic rickets with hypercalciuria (OMIM:241530)
- FLNA (filamin A): otopalatodigital syndrome type 2 (OMIM:304120); Melnick-Needles syndrome (OMIM:309350, 1/1)
- COL1A1 (collagen type I alpha 1 chain): osteogenesis imperfecta type 3 (OMIM:259420); Caffey disease (OMIM:114000); osteogenesis imperfecta type 2 (OMIM:166210)
- CYP27B1 (cytochrome P450 family 27 subfamily B member 1): Hypocalcemic vitamin D-dependent rickets (ORPHA:289157, very frequent); vitamin D-dependent rickets, type 1A (OMIM:264700)
- SETBP1 (SET binding protein 1): Schinzel-Giedion midface retraction syndrome (OMIM:269150); Schinzel-Giedion syndrome (ORPHA:798, occasional)
- CCN2 (cellular communication network factor 2): kyphomelic dysplasia (OMIM:211350)
- SHOX (SHOX homeobox): Leri-Weill dyschondrosteosis (OMIM:127300); SHOX-related short stature (ORPHA:314795, very frequent); Léri-Weill dyschondrosteosis (ORPHA:240, very frequent)
- SATB2 (SATB homeobox 2): SATB2-associated syndrome due to a chromosomal rearrangement (ORPHA:251028, occasional)
- CPLANE1 (ciliogenesis and planar polarity effector complex subunit 1): orofaciodigital syndrome type 6 (OMIM:277170, 1/12)
- FLNB (filamin B): atelosteogenesis type III (OMIM:108721); atelosteogenesis type I (OMIM:108720)
- PCYT1A (phosphate cytidylyltransferase 1A, choline): spondylometaphyseal dysplasia-cone-rod dystrophy syndrome (OMIM:608940)
- LRP5 (LDL receptor related protein 5): osteoporosis-pseudoglioma syndrome (OMIM:259770, 1/5)
- COL1A2 (collagen type I alpha 2 chain): osteogenesis imperfecta type 3 (OMIM:259420); osteogenesis imperfecta type 2 (OMIM:166210)
- COL11A2 (collagen type XI alpha 2 chain): Autosomal recessive otospondylomegaepiphyseal dysplasia (ORPHA:1427, occasional)
- SERPINH1 (serpin family H member 1): osteogenesis imperfecta type 10 (OMIM:613848, 1/1)
- FGFR3 (fibroblast growth factor receptor 3): severe achondroplasia-developmental delay-acanthosis nigricans syndrome (OMIM:616482, 2/4); Severe achondroplasia-developmental delay-acanthosis nigricans syndrome (ORPHA:85165, frequent)
- GORAB (golgin, RAB6 interacting): geroderma osteodysplasticum (OMIM:231070)
- VDR (vitamin D receptor): vitamin D-dependent rickets, type 2A (OMIM:277440)
- ENPP1 (ectonucleotide pyrophosphatase/phosphodiesterase 1): Autosomal recessive hypophosphatemic rickets (ORPHA:289176, frequent)
- CILK1 (ciliogenesis associated kinase 1): endocrine-cerebro-osteodysplasia syndrome (OMIM:612651, 2/6)
- DYM (dymeclin): Dyggve-Melchior-Clausen disease (OMIM:223800, 1/15)

Further genes annotated to more specific terms (1):
- COL10A1 (collagen type X alpha 1 chain)

Phenotype: Tibial bowing
A bending or abnormal curvature of the tibia.
Identifier: HP:0002982
Synonyms: Bowed shankbone; Bowed shinbone; Bowed tibia; Bowing of the tibia
Parent terms: is a Bowing of the legs; is a Abnormal tibia morphology
Child terms with annotated genes: Anterior tibial bowing (2); Distal tibial bowing (1)
